Organism: Homo sapiens
Source: Harmonizome dataset Pathway Commons Protein-Protein Interactions
Set type: interacting protein
Association: protein-protein associations from low-throughput or high-throughput protein-protein interaction data
Measurement: association by data aggregation

Genes (55):
- COX15 (cytochrome c oxidase assembly factor COX15)
- COXFA4 (cytochrome c oxidase associated subunit FA4)
- E2F1 (E2F transcription factor 1)
- FGFR3 (fibroblast growth factor receptor 3)
- FLOT1 (flotillin 1)
- ILF3 (interleukin enhancer binding factor 3)
- KCNH2 (potassium voltage-gated channel subfamily H member 2)
- MAP3K7 (mitogen-activated protein kinase kinase kinase 7)
- MAPK6 (mitogen-activated protein kinase 6)
- MAPK8IP2 (mitogen-activated protein kinase 8 interacting protein 2)
- MAX (MYC associated transcriptional regulator X)
- MPV17 (mitochondrial inner membrane protein MPV17)
- MYC (MYC proto-oncogene, bHLH transcription factor)
- NDUFA10 (NADH:ubiquinone oxidoreductase subunit A10)
- NDUFA11 (NADH:ubiquinone oxidoreductase subunit A11)
- NDUFA12 (NADH:ubiquinone oxidoreductase subunit A12)
- NDUFA13 (NADH:ubiquinone oxidoreductase subunit A13)
- NDUFA2 (NADH:ubiquinone oxidoreductase subunit A2)
- NDUFA5 (NADH:ubiquinone oxidoreductase subunit A5)
- NDUFA6 (NADH:ubiquinone oxidoreductase subunit A6)
- NDUFA7 (NADH:ubiquinone oxidoreductase subunit A7)
- NDUFA8 (NADH:ubiquinone oxidoreductase subunit A8)
- NDUFA9 (NADH:ubiquinone oxidoreductase subunit A9)
- NDUFB10 (NADH:ubiquinone oxidoreductase subunit B10)
- NDUFB11 (NADH:ubiquinone oxidoreductase subunit B11)
- NDUFB3 (NADH:ubiquinone oxidoreductase subunit B3)
- NDUFB4 (NADH:ubiquinone oxidoreductase subunit B4)
- NDUFB5 (NADH:ubiquinone oxidoreductase subunit B5)
- NDUFB7 (NADH:ubiquinone oxidoreductase subunit B7)
- NDUFB8 (NADH:ubiquinone oxidoreductase subunit B8)
- NDUFB9 (NADH:ubiquinone oxidoreductase subunit B9)
- NDUFC2 (NADH:ubiquinone oxidoreductase subunit C2)
- NDUFS1 (NADH:ubiquinone oxidoreductase core subunit S1)
- NDUFS2 (NADH:ubiquinone oxidoreductase core subunit S2)
- NDUFS3 (NADH:ubiquinone oxidoreductase core subunit S3)
- NDUFS4 (NADH:ubiquinone oxidoreductase subunit S4)
- NDUFS5 (NADH:ubiquinone oxidoreductase subunit S5)
- NDUFS7 (NADH:ubiquinone oxidoreductase core subunit S7)
- NDUFS8 (NADH:ubiquinone oxidoreductase core subunit S8)
- NDUFV1 (NADH:ubiquinone oxidoreductase core subunit V1)
- NDUFV2 (NADH:ubiquinone oxidoreductase core subunit V2)
- NDUFV3 (NADH:ubiquinone oxidoreductase subunit V3)
- NEDD8 (NEDD8 ubiquitin like modifier)
- NNT (nicotinamide nucleotide transhydrogenase)
- NRF1 (nuclear respiratory factor 1)
- OR4S2 (olfactory receptor family 4 subfamily S member 2)
- RALA (RAS like proto-oncogene A)
- RPS12 (ribosomal protein S12)
- SDHA (succinate dehydrogenase complex flavoprotein subunit A)
- SEPTIN11 (septin 11)
- SUMO1 (small ubiquitin like modifier 1)
- TAF1 (TATA-box binding protein associated factor 1)
- TJP1 (tight junction protein 1)
- TMEM65 (transmembrane protein 65)
- UBC (ubiquitin C)

Set: NDUFS6
NADH dehydrogenase (ubiquinone) Fe-S protein 6, 13kDa (NADH-coenzyme Q reductase). This gene encodes a subunit of the NADH:ubiquinone oxidoreductase (complex I), which is the first enzyme complex in the electron transport chain of mitochondria. This complex functions in the transfer of electrons from NADH to the respiratory chain. The subunit encoded by this gene is one of seven subunits in the iron-sulfur protein fraction. Mutations in this gene cause mitochondrial complex I deficiency, a disease that causes a wide variety of clinical disorders, including neonatal disease and adult-onset neurodegenerative disorders.[provided by RefSeq, Oct 2009] (NCBI Entrez Gene Database, 4726)
Link: http://www.ncbi.nlm.nih.gov/gene/4726
